Organism: Dictyostelium discoideum
Source: Gene Ontology annotations
Aspect: biological process
Evidence codes: IMP mutant phenotype

Genes annotated directly (1):
- kif9 (kinesin family member 9): acts upstream of or within, IMP PMID:23161062

GO term: maintenance of centrosome location
Any process in which a centrosome is maintained in a specific location within a cell and prevented from moving elsewhere.
Identifier: GO:0051661
Parent terms: is a centrosome localization; is a maintenance of organelle location
